# PMC4671457 F5

Organism: Homo sapiens
Source: Enrichr library PFOCR Pathways 2023
Set type: genes read from a pathway figure of a published paper
Resource: https://pfocr.wikipathways.org/

Genes (23):
- FAT4 (FAT atypical cadherin 4)
- TRAF2 (TNF receptor associated factor 2)
- FAS (Fas cell surface death receptor)
- TNF (tumor necrosis factor)
- ECSIT (ECSIT signaling integrator)
- SPN (sialophorin)
- MAX (MYC associated transcriptional regulator X)
- PGF (placental growth factor)
- MOS (MOS proto-oncogene, serine/threonine kinase)
- JUND (JunD proto-oncogene, AP-1 transcription factor subunit)
- TAB2 (TGF-beta activated kinase 1 (MAP3K7) binding protein 2)
- TRAF6 (TNF receptor associated factor 6)
- CD14 (CD14 molecule)
- MPI (mannose phosphate isomerase)
- JUN (Jun proto-oncogene, AP-1 transcription factor subunit)
- ELK1 (ETS transcription factor ELK1)
- LTK (leukocyte receptor tyrosine kinase)
- SRF (serum response factor)
- EGF (epidermal growth factor)
- DAXX (death domain associated protein)
- INA (internexin neuronal intermediate filament protein alpha)
- NLK (nemo like kinase)
- ATF2 (activating transcription factor 2)

Study: PMC4671457
